Disease: mitochondrial complex IV deficiency nuclear type 16
Species: Saccharomyces cerevisiae S288C
Database: Alliance of Genome Resources disease annotations
Description: A COX deficiency, benign infantile mitochondrial myopathy that has material basis in homozygous mutation in the COX4I1 gene on chromosome 16q24.1.
Identifier: DOID:0070501
Synonyms: COX4I1-RELATED CONDITION; MC4DN16
Parent terms: is a autosomal recessive disease; is a COX deficiency, benign infantile mitochondrial myopathy
Evidence codes: IEA electronic annotation

Associated genes (2):
- COX5A (cytochrome c oxidase subunit Va): implicated via orthology, IEA based on COX4I1 (Hsa)
- COX5B (cytochrome c oxidase subunit Vb): implicated via orthology, IEA based on COX4I1 (Hsa)
